# ZNF284 (zinc finger protein 284)

Organism: Homo sapiens
Source: ChEA3 tissue library, prostate
Content: genes co-expressed with the factor in samples of this tissue

Co-expressed genes (300):
RP11-15G8.1 MPP4 GSDMA AMD1P4 RP11-2I17.1 AC012454.4 CCNB3P1 SPMIP5 ZNF835 DNAAF1 OR7D2 SLC28A2 CTCFL GVQW1 FOXL2NB DDX25 PCDHB1 ANKRD45 TMEM266 BCL2L14 MRPS17P1 NMNAT1 MEFV ZNF563 SPATA17
GPR83 FFAR2 ACSBG1 CTD-2369P2.10 ZNF570 NR5A2 ZNF674 AK7 MTND2P12 RP13-130D24.1 MOBP BNIP3P28 TNIP3 LLNLF-187D8.1 RIPPLY3 UPB1 AC005752.10 C2orf81 DYDC1 CD3G CYP20A1 CFAP97D1 MORN3 AARD ZNF713
CFAP92 ZBTB8A ADAM29 SIAH3 TCEANC2 PTGIR KIF6 GUSBP5 E2F3P2 LYPD5 RP11-382D8.5 GJD4 SLC7A14 RP5-994D16.11 CDC20B IDO2 DDX50P1 KLRG1 RP5-859M6.1 RNFT2 METTL6 PGBD4 CTB-167G5.6 SCRG1 ABHD1
ABCB5 SLC25A53 CLEC3A GEMIN6 CRX IZUMO1 ZNF788P CHIAP2 RP11-44D5.1 KCTD19 SLC52A1 BCAS4 TCF23 TCEANC CEP104 RP11-1016B18.1 ATP1A4 MYO15A AC083899.1 GPR137C TMEM17 NME6 STRC RP11-44F14.1 DSTYK
RASGRP4 AGBL4 TEDDM1 WBP2NL AC009967.3 CCDC27 ZBTB3 RP11-111M22.2 ARL11 ACTG1P9 SYNPO2L AICDA USHBP1 VWA5B1 AC016712.1 ZNF843 TERB1 NUGGC FBXW12 ATG10 SLC36A2 TMEM213 DRAXIN FBXO48 SLC26A8
ZNF234 EIF2S2P5 CACNG8 SHE RP11-722G7.1 SLC9B1 GRM6 MAN1A2 OPRD1 STMND1 SAG CCR4 WDR31 RPP14 CA14 CTD-2521M24.4 ZFP82 CDHR4 ZNF791 KCNG4 AC156455.2 VENTXP4 ABHD18 GLB1L MTHFD2P1
LAX1 CTSW HRH4 CMB9-22P13.1 HCAR1 AC005281.1 LIN28A CYP3A43 ZNF20 ZNF527 TBCAP2 ACTR3C LRRC74B LRRD1 SLIRP-OT1 ADH4 ZBTB8B CABP4 C12orf60 PRPF38B ZNF566 RP11-762H8.2 RP11-74M13.4 TRIM72 RP11-1348G14.1
ZNF396 ZRANB3 TMEM78 IL12RB1 ST8SIA5 LDHBP1 DUSP28 RP11-586D19.1 ESR2 ZNF44 CFAP221 ZNF766 RP11-454F8.2 INPP5B GPR37L1 TMPRSS11B EVI5 TRMT10B ZIM3 LRTOMT THAP6 TM4SF20 ZC3H12D PDE4C ARID4B
FUT2BP RP11-820K3.2 ATCAY ERN2 ZNF567 SLC6A4 MYL10 POLR1G SLC24A4 ZNF101 RP11-503N18.5 SDCCAG8 RP11-58E21.1 CA6 ZNF114 ZNF644 FLACC1 FAM76A TMPRSS3 SLC1A6 ZNF273 CRPPA ZNF660 RHD FADS6
DNAAF4 CHRM5 RP11-124D2.7 BEND2 ISLR2 MAP3K15 ZNF557 PSPN IKZF3 LINC00933 JAKMIP2 PKD2L2 HMGB1P8 YWHAQP5 LRRC19 SLC7A9 RP11-484L7.2 MTCO1P25 FCRL2 ADAM5 RBM22P2 P2RX5-TAX1BP3 GPR155 PANO1 GBA1LP
C5AR2 AC010886.2 CCDC158 PLA2G4C SERPINB10 UNGP1 P2RX3 SWSAP1 TRIML2 NDST3 DISP2 ZNF556 NIFKP4 RPGRIP1 HMGB3P9 RP11-386I23.1 ART4 CIMIP5 TMEM234 TEX35 ZG16 IL10 ZNF568 RP11-680E19.1 SCYL3
ZNF208 BCL7A TRMT9B CTD-2026D20.3 RP1-217P22.2 DLEC1 RNPC3 UBXN11 NEK5 RP11-597G23.1 EFCAB5 NR1I3 ZNF70 ZNF665 RAD51D NPFFR1 ZNF611 AL365202.1 WARS2 TMEM191C EFCAB10 FUT1 HRG SYT5 OPRM1
